Organism: Caenorhabditis elegans
Source: WormBase anatomy annotations

Genes expressed here (97):
- acbp-6 (ACB domain-containing protein): enriched, WBPaper00061340; WBPaper00065841 | uncertain, WBPaper00038378
- ace-3 (Carboxylic ester hydrolase): WBPaper00006040 | enriched, WBPaper00061340; WBPaper00065841
- acs-1 (Medium-chain acyl-CoA ligase ACSF2, mitochondrial): WBPaper00040893 | enriched, WBPaper00065841
- acy-1 (adenylate cyclase): uncertain, WBPaper00003207
- acy-2 (adenylate cyclase): WBPaper00003207 | enriched, WBPaper00061340; WBPaper00065841
- add-1 (Adducin-related protein 1;Class II aldolase/adducin N-terminal domain-containing protein): WBPaper00040733 | enriched, WBPaper00065841
- ags-3 (Activator of G protein signaling;TPR_REGION domain-containing protein;Tetratricopeptide repeat protein 28): WBPaper00040078
- ari-1.1 (E3 ubiquitin-protein ligase ari-1.1): WBPaper00027075
- bicd-1 (Protein bicaudal D homolog): WBPaper00044287
- C33A11.2 (Aa_trans domain-containing protein): WBPaper00044287
- cah-2 (Putative carbonic anhydrase-like protein 2): WBPaper00038260 | enriched, WBPaper00061340; WBPaper00065841
- cam-1 (Tyrosine-protein kinase receptor cam-1): WBPaper00003653
- cat-1 (Major facilitator superfamily (MFS) profile domain-containing protein): WBPaper00003348 | enriched, WBPaper00065841
- ced-10 (Ras-related protein ced-10): WBPaper00005004
- ceh-10 (Homeobox protein ceh-10): WBPaper00002186; WBPaper00040315; WBPaper00060123 | enriched, WBPaper00061340; WBPaper00065841
- ceh-23 (Homeobox protein ceh-23): WBPaper00024595; WBPaper00060123 | enriched, WBPaper00061340; WBPaper00065841
- ceh-30 (Homeobox protein ceh-30): WBPaper00060123 | enriched, WBPaper00061340
- ceh-43 (Homeobox domain-containing protein;Homeobox protein ceh-43): WBPaper00004947; WBPaper00060123
- ceh-58 (Homeobox domain-containing protein): WBPaper00060123 | enriched, WBPaper00061340
- ceh-85 (pseudo): uncertain, WBPaper00029055
- cle-1 (Collagen alpha-1(XVIII) chain;Endostatin domain-containing protein;Fibronectin type-III domain-containing protein): WBPaper00004615 | enriched, WBPaper00065841
- crml-1 (CARMIL pleckstrin homology domain-containing protein): WBPaper00032941; WBPaper00038444
- cwn-1 (Protein Wnt-1): WBPaper00038522 | enriched, WBPaper00065841
- dbl-1 (Protein dbl-1): WBPaper00003401; WBPaper00003454 | enriched, WBPaper00061340
- dop-4 (Dopamine receptor 4): WBPaper00026646
- dve-1 (Homeobox protein dve-1): WBPaper00060123 | enriched, WBPaper00061340
- dyf-5 (Serine/threonine-protein kinase dyf-5): WBPaper00029264
- efn-4 (Ephrin-4): WBPaper00049274
- elpc-1 (Elongator complex protein 1): WBPaper00034713
- elpc-3 (Elongator complex protein 3): WBPaper00034713
- eor-1 (C2H2-type domain-containing protein;Zinc finger protein): WBPaper00024373
- eor-2 (EOR-2): WBPaper00024373
- exl-1 (Chloride intracellular channel exl-1): WBPaper00027655
- fntb-1 (Protein farnesyltransferase subunit beta): WBPaper00049708
- frpr-18 (FMRFamide peptide receptor frpr-18): WBPaper00050063 | enriched, WBPaper00061340; WBPaper00065841
- goa-1 (Guanine nucleotide-binding protein G(o) subunit alpha): WBPaper00002141 | enriched, WBPaper00061340
- gpa-10 (Guanine nucleotide-binding protein alpha-10 subunit): WBPaper00003465 | enriched, WBPaper00061340; WBPaper00065841
- gpa-14 (Guanine nucleotide-binding protein alpha-14 subunit): WBPaper00003465
- gsa-1 (Guanine nucleotide-binding protein G(s) subunit alpha): WBPaper00002824
- hbl-1 (C2H2-type domain-containing protein;Hunchback-like protein): WBPaper00003392
- igcm-1 (B-cell receptor CD22-like): WBPaper00033047
- inx-12 (Innexin-12): WBPaper00034741 | enriched, WBPaper00065841
- inx-13 (Innexin): WBPaper00034741 | enriched, WBPaper00065841
- inx-3 (Innexin-3): WBPaper00034741
- inx-7 (Innexin;Innexin-7): WBPaper00034741
- kal-1 (WAP-type 'four-disulfide core): WBPaper00004727; WBPaper00005138; WBPaper00005236
- kin-29 (Serine/threonine-protein kinase kin-29): WBPaper00025090; WBPaper00058746
- lag-2 (Protein lag-2): WBPaper00038408
- let-756 (Protein let-756): WBPaper00013503
- lgc-53 (Neur_chan_memb domain-containing protein): WBPaper00050525
- lgc-58 (Ligand-Gated ion Channel): WBPaper00015370
- lin-14 (Protein lin-14): WBPaper00001137; WBPaper00001468
- lin-2 (Protein lin-2): WBPaper00049582
- lin-41 (Protein lin-41): WBPaper00061922
- lrk-1 (Leucine-rich repeat serine/threonine-protein kinase 1): WBPaper00032949
- magi-1 (Guanylate kinase;Membrane-associated guanylate kinase, WW and PDZ domain-containing protein 2;PDZ domain-containing protein): WBPaper00034656
- mig-10 (Abnormal cell migration protein 10): WBPaper00027185
- mig-14 (Protein wntless homolog): WBPaper00045530
- mig-2 (Ras-related C3 botulinum toxin substrate 1;Signal recognition particle protein): WBPaper00002878
- mig-6 (Papilin): WBPaper00033006; WBPaper00037071 | enriched, WBPaper00065841
- mtm-9 (Myotubularin-related protein 9): WBPaper00037794
- myrf-1 (Myelin regulatory factor homolog 1, N-terminal): uncertain, WBPaper00040293
- nck-1 (NCK (Non-Catalytic region of tyrosine Kinase) adaptor protein family): WBPaper00038275
- nefr-1 (Protein kinase domain-containing protein): WBPaper00058719
- nipi-3 (Protein nipi-3): WBPaper00031666
- nlp-10 (Neuropeptide-Like Protein): WBPaper00004975
- nlp-15 (Neuropeptide-Like Protein): WBPaper00004975 | enriched, WBPaper00061340
- nrps-1 (Fatty acid synthase): WBPaper00049938 | enriched, WBPaper00061340; WBPaper00065841
- ooc-5 (Torsin-like protein): WBPaper00044287
- pak-1 (Serine/threonine-protein kinase pak-1): WBPaper00003060; WBPaper00041589; WBPaper00044122 | enriched, WBPaper00065841
- pink-1 (Serine/threonine-protein kinase pink-1, mitochondrial): WBPaper00032949
- pks-1 (Fatty acid synthase): WBPaper00049938 | enriched, WBPaper00061340; WBPaper00065841
- plr-1 (putative E3 ubiquitin-protein ligase plr-1): WBPaper00044679
- pnc-1 (nicotinamidase): WBPaper00045161
- pod-2 (acetyl-CoA carboxylase;biotin carboxylase): WBPaper00060047 | enriched, WBPaper00065841
- rbm-5 (RNA-binding protein 5): WBPaper00055364
- rep-1 (Rab proteins geranylgeranyltransferase component A 1): WBPaper00032402
- sax-7 (Fibronectin type-III domain-containing protein;Neuroglian)
- ser-2 (G-protein coupled receptors family 1 profile domain-containing protein;Tyramine receptor Ser-2): WBPaper00006180
- sqr-1 (G-protein coupled receptors family 1 profile domain-containing protein;Putative G-protein coupled receptor F59B2.13): WBPaper00002318
- srb-16 (Serpentine receptor class beta-16): WBPaper00053510
- srd-32 (Serpentine receptor class delta-32): WBPaper00053510 | enriched, WBPaper00061340
- srv-1 (Serpentine receptor class V-1): WBPaper00053510 | enriched, WBPaper00065841
- svh-5 (ETS domain-containing protein;Ets-domain protein): WBPaper00004512
- ten-1 (EGF-like domain-containing protein;Teneurin-1;Tox-GHH domain-containing protein): WBPaper00025239
- tiam-1 (DH domain-containing protein): WBPaper00041074
- tps-1 (Alpha,alpha-trehalose-phosphate synthase): WBPaper00061131
- trak-1 (HAP1 N-terminal domain-containing protein): WBPaper00031987
- tyra-2 (Tyramine receptor tyra-2): WBPaper00026606
- unc-129 (BMP-like protein unc-129): WBPaper00003139 | enriched, WBPaper00065841
- unc-39 (Homeobox protein unc-39): WBPaper00024327
- unc-69 (Short coiled-coil protein;Short coiled-coil protein homolog): WBPaper00027646
- unc-73 (CRAL-TRIO domain-containing protein;DH domain-containing protein;Rho guanine nucleotide exchange factor 26;Triple functional domain protein): WBPaper00003027 | enriched, WBPaper00061340
- unc-76 (MitMem_reg domain-containing protein;UNC-76): WBPaper00002751 | enriched, WBPaper00061340
- unc-9 (Innexin;Innexin unc-9): WBPaper00034741
- vab-8 (Kinesin-like protein vab-8): WBPaper00003058 | enriched, WBPaper00061340
- ZC506.1 (alpha-1,2-Mannosidase): WBPaper00062528

Genes expressed here: WBPaper00048469 (9):
- ben-1 (Tubulin beta chain)
- ric-19 (Resistance to inhibitors of cholinesterase protein 19)
- ric-4 (Synaptosomal-associated protein)
- snb-1 (Synaptobrevin-1)
- syd-2 (Liprin-alpha)
- tbb-1 (Tubulin beta chain)
- unc-108 (Ras-related protein Rab-2)
- unc-31 (Calcium-dependent secretion activator)
- unc-64 (Syntaxin-1A homolog)

Genes expressed here: WBPaper00060123 (12):
- ceh-100 (Homeobox domain-containing protein)
- ceh-21 (Homeobox protein ceh-21)
- ceh-38 (Homeobox protein ceh-38;One cut domain family member)
- ceh-39 (Homeobox protein ceh-39)
- ceh-41 (Homeobox domain-containing protein)
- ceh-44 (Homeobox protein cut-like ceh-44)
- ceh-48 (One cut domain family member)
- ceh-74 (Homeobox domain-containing protein)
- ceh-82 (Homeobox domain-containing protein)
- ceh-88 (Homeobox domain-containing protein)
- ceh-89 (Homeodomain-only protein)
- nsy-7 (Transcription factor nsy-7)

Genes expressed here: enriched, WBPaper00061340 (217):
ace-4, acox-3, aly-1, apm-3, atl-1, B0395.3, best-15, C05C12.1, C12D5.4, C18E3.3, C23H4.6, C24A3.4, C24D10.5, C29F7.3, C32E8.12, C34E11.2, C38C5.1, C46A5.1, C50F4.1, C50F4.9, C52A10.3, C54G7.1, C55A6.12, ccdc-149, cdk-11.2,
ceeh-1, cgp-1, chs-1, clec-166, clec-266, col-114, col-85, col-89, copd-1, cpd-2, ctg-2, D1081.4, D2024.1, dgn-1, dhs-30, dmsr-1, dpsm-1, dsb-3, EEED8.15, enol-1, eva-1, exc-7, F07F6.1, F09C6.14, F13D12.8,
F13E9.11, F15B9.10, F15G9.1, F18C5.10, F21D5.9, F22H10.6, F28F9.2, F32B5.6, F33G12.6, F38A1.9, F38E11.6, F46H5.2, F48E3.2, F49A5.10, F49C12.9, F49E8.6, F52H3.6, F53B1.8, F53F4.4, F58F9.1, far-1, far-2, fbxa-103, fkb-7, flp-10,
flp-5, frm-8, fshr-1, gba-4, gcy-13, gdh-1, glam-5, gly-12, gpc-2, gpr-158, gpx-5, grd-6, gst-11, H01G02.1, H23L24.1, hacd-1, hex-5, his-35, his-37, his-41, hot-7, hpo-28, hsp-16.41, htrl-1, ife-4,
irk-3, irld-55, irld-8, jip-1, K01A12.3, K03H6.5, K06H7.1, K06H7.8, K07F5.17, kcc-2, kin-1, kin-2, kin-4, kvs-2, lgc-31, lgc-32, lido-9, lin-24, lsy-12, M03A1.3, M03A1.8, M03F8.6, mcp-1, mdss-1, melo-2,
mpk-1, mps-2, msa-1, mtpn-1, ncs-2, ndg-4, nep-26, nex-3, nhr-98, nlp-18, nlp-35, nlp-64, nmat-1, nssp-16, nssp-54, nssp-84, otpl-1, pacs-1, pag-3, pbo-5, pept-3, pfn-2, phf-31, plst-1, pmpl-1,
pqn-15, pqn-83, pyp-1, R03H10.1, R07D5.2, R74.7, rbm-25, rdl-1, rev-3, rga-6, rgs-10, rpn-7, rsp-2, scl-23, sdz-33, sfxn-5, shc-2, slc-17.1, soc-2, spat-2, sre-2, srsx-17, sru-39, sru-45, srw-23,
srw-73, sto-4, str-43, str-84, sue-1, sulp-8, T01B4.3, T04C9.1, T04F8.3, T04G9.4, T13A10.2, T14G8.4, T18D3.6, T19D7.7, T21B10.3, T23B5.3, T24H10.4, T25F10.4, T25G12.3, T27F7.12, thn-4, tkr-2, tpa-1, tpra-1, ttr-50,
unc-14, vab-1, vglu-2, VM106R.1, W05E10.2, Y18D10A.23, Y71F9AL.2, Y73B6BL.27, yap-1, zag-1, ZC373.5, zfh-2, zfr-1, ZK1240.4, ZK757.1, ZK863.1, ztf-29

Genes expressed here: enriched, WBPaper00061340; WBPaper00065841 (62):
acbp-7 acbp-8 acs-24 acs-25 aexr-1 C02D5.4 C03F11.4 C08G5.6 C09E8.1 C17G1.5 C23H5.11 C35D6.4 C41A3.2 chst-1 ckc-1 ddr-2 ech-7 F27C8.2 F27C8.3 F42C5.6 fbxb-24 frpr-11 frpr-12 glc-3 gnrr-7
H09G03.1 H23N18.6 idpp-5 K04C2.7 K10C2.12 kmo-2 lgx-1 M176.5 mig-39 mom-1 nemt-1 nep-1 nep-11 npr-31 npr-9 pept-2 pkal-1 polq-1 pqn-52 scly-1 sdf-9 snf-3 srsy-1 srv-14 str-164
swt-3 T05A1.5 T11B7.2 T12G3.4 T20B3.1 T22F3.12 try-1 Y44A6D.3 Y53F4B.39 Y54E5A.2 Y57G11C.46 ZC412.3

Genes expressed here: enriched, WBPaper00065841 (115):
aak-1 abu-7 acly-1 aexr-2 B0198.3 B0563.6 bam-2 bmk-1 bus-2 C04A11.1 C05C9.3 C06E1.1 C11H1.5 C13B9.2 C25E10.12 C34B2.11 C39D10.5 C40A11.3 C45B11.7 C52B9.8 C53B4.2 C54F6.17 C54F6.18 cdc-50.B clh-1
crn-7 cyk-1 dbd-18 dhs-26 erp-44.3 exc-5 F08C6.5 F09G2.1 F22F4.5 F40E3.5 F41E7.6 F41G4.8 F44A6.3 F48G7.5 F55E10.4 F55H12.2 F58G11.4 fbxa-6 fbxb-35 gcp-2.1 gcp-2.3 glam-3 grsp-2 gspd-1 H01M10.1
H23N18.5 H40L08.3 hlh-31 idpp-10 ift-139 inft-2 K04G11.3 K08H10.10 K11D9.3 klp-6 linc-41 linc-84 lips-13 math-46 med-2 mfsd-8.3 nhr-93 nmur-1 npr-20 npr-28 nspb-10 oac-8 pepm-1 pho-4 pkg-2
pqn-36 R03E9.2 R04A9.6 R05G6.10 rap-3 sgn-1 skpo-3 spe-21 srh-24 srh-90 srw-140 srz-24 swt-1 sym-2 T02C5.1 T03F6.4 T04B2.3 T08D10.3 T22B7.7 trhr-1 ttm-1 twk-9 ubc-22 ugt-13 W04G3.17
Y105C5B.20 Y34B4A.4 Y44E3A.1 Y52D5A.1 Y57G11C.5 Y65B4BR.1 Y66D12A.13 Y71A12B.8 Y7A5A.11 ZC190.4 ZC449.5 ZC449.7 ZK666.14 ZK673.1 ztf-2

Structure: CANL
Process runs along excretory canal, no synapses, essential for survival
Identifier: WBbt:0004949
Parent terms: is a CAN
